Gene set: ZKSCAN4
Species: Homo sapiens
Database: Enrichr library BioPlex 2017
Set type: proteins that physically interact with the named protein or belong to its complex
Resource: http://bioplex.hms.harvard.edu/

Genes (21):
FN1, PGBD1, SCAND1, SCAND3, TCEAL1, TYW3, ZKSCAN1, ZKSCAN3, ZKSCAN8, ZNF174, ZNF213, ZNF232, ZNF24, ZNF396, ZNF397, ZNF444, ZNF446, ZNF483, ZSCAN20, ZSCAN21, ZSCAN32
